# DDIT4

Organism: Homo sapiens
Source: Harmonizome dataset Pathway Commons Protein-Protein Interactions
Set type: interacting protein
Association: protein-protein associations from low-throughput or high-throughput protein-protein interaction data
Measurement: association by data aggregation

DNA-damage-inducible transcript 4.  (NCBI Entrez Gene Database, 54541)

Genes (14):
BTRC, CUL4A, DDB1, GSK3B, HNF4A, HSPA4, LRIF1, PDPK1, PLCG1, PRKN, RIF1, UBA52, UBC, YWHAZ

Link: http://www.ncbi.nlm.nih.gov/gene/54541
